Synaptic term: integral component of postsynaptic specialization membrane
Species: Homo sapiens
Database: SynGO expert annotations, shown on human orthologs
Identifier: GO:0099060
Parent terms: under postsynaptic specialization membrane

Genes annotated directly (44):
- CDH10 (cadherin 10): (Intact tissue, Antibody, Electron Microscopy) PMID 29030434
- CHRNA1 (cholinergic receptor nicotinic alpha 1 subunit): (Intact tissue, Antibody, Electron Microscopy) PMID 4781450
- CHRNA10 (cholinergic receptor nicotinic alpha 10 subunit): (Intact tissue, Antibody, Confocal) PMID 18420419
- CHRNA3 (cholinergic receptor nicotinic alpha 3 subunit): (Intact tissue, Antibody, Electron Microscopy) PMID 12079404; (Cultured neurons, Antibody, Electron Microscopy) PMID 3380297
- CHRNA4 (cholinergic receptor nicotinic alpha 4 subunit): (Intact tissue, Antibody, Electron Microscopy) PMID 10414976
- CHRNA7 (cholinergic receptor nicotinic alpha 7 subunit): (Intact tissue, Antibody, Electron Microscopy) PMID 11588172; (Intact tissue, Antibody, Electron Microscopy) PMID 12079404
- CHRNA9 (cholinergic receptor nicotinic alpha 9 subunit): (Intact tissue, Antibody, Confocal) PMID 18420419
- CHRNB1 (cholinergic receptor nicotinic beta 1 subunit): (Intact tissue, Antibody, Electron Microscopy) PMID 4781450
- CHRNB2 (cholinergic receptor nicotinic beta 2 subunit): (Cultured neurons, Antibody, Electron Microscopy) PMID 3380297; (Intact tissue, Antibody, Electron Microscopy) PMID 12079404
- CHRNB4 (cholinergic receptor nicotinic beta 4 subunit): (Intact tissue, Antibody, Electron Microscopy) PMID 12079404
- CHRND (cholinergic receptor nicotinic delta subunit): (Intact tissue, Antibody, Electron Microscopy) PMID 4781450
- CHRNE (cholinergic receptor nicotinic epsilon subunit): (Intact tissue, Antibody, Confocal) PMID 12832540; (Intact tissue, Antibody, Electron Microscopy) PMID 4781450
- EPHA7 (EPH receptor A7): (Intact tissue, Antibody, Confocal) PMID 11414792
- GABBR1 (gamma-aminobutyric acid type B receptor subunit 1): (Intact tissue, Antibody, Electron Microscopy) PMID 15749345
- GABRA1 (gamma-aminobutyric acid type A receptor subunit alpha1): (Intact tissue, Antibody, Electron Microscopy) PMID 8613776; (Intact tissue, Antibody, Electron Microscopy) PMID 21073549; (Intact tissue, Antibody, Electron Microscopy) PMID 8876241
- GABRA2 (gamma-aminobutyric acid type A receptor subunit alpha2): (Intact tissue, Antibody, Electron Microscopy) PMID 14627650; (Intact tissue, Antibody, Electron Microscopy) PMID 21073549; (Intact tissue, Antibody, Electron Microscopy) PMID 22666188; (Intact tissue, Antibody, Electron Microscopy) PMID 8876241; (Intact tissue, Antibody, Electron Microscopy) PMID 11168550
- GABRA3 (gamma-aminobutyric acid type A receptor subunit alpha3): (Intact tissue, Antibody, Electron Microscopy) PMID 22666188; (Intact tissue, Antibody, Electron Microscopy) PMID 12732237
- GABRA4 (gamma-aminobutyric acid type A receptor subunit alpha4): (Intact tissue, Antibody, Electron Microscopy) PMID 16467523
- GABRA5 (gamma-aminobutyric acid type A receptor subunit alpha5): (Intact tissue, Antibody, Electron Microscopy) PMID 16998906
- GABRA6 (gamma-aminobutyric acid type A receptor subunit alpha6): (Intact tissue, Antibody, Electron Microscopy) PMID 8613776
- GABRB1 (gamma-aminobutyric acid type A receptor subunit beta1): (Intact tissue, Antibody, Electron Microscopy) PMID 15174078
- GABRB2 (gamma-aminobutyric acid type A receptor subunit beta2): (Intact tissue, Antibody, Electron Microscopy) PMID 26297893; (Intact tissue, Antibody, Electron Microscopy) PMID 15174078
- GABRB3 (gamma-aminobutyric acid type A receptor subunit beta3): (Intact tissue, Antibody, Electron Microscopy) PMID 21073549
- GABRG2 (gamma-aminobutyric acid type A receptor subunit gamma2): (Intact tissue, Antibody, Electron Microscopy) PMID 9014159; (Intact tissue, Antibody, Electron Microscopy) PMID 9464994
- GLRA1 (glycine receptor alpha 1): (Intact tissue, Antibody, Electron Microscopy) PMID 25339867
- GLRA2 (glycine receptor alpha 2): (Intact tissue, Antibody, Confocal) PMID 15329889
- GLRA3 (glycine receptor alpha 3): (Intact tissue, Antibody, Electron Microscopy) PMID 22574341
- GLRA4 (glycine receptor alpha 4 (pseudogene)): (Intact tissue, Antibody, Confocal) PMID 17154252
- HTR5A (5-hydroxytryptamine receptor 5A): (Intact tissue, Antibody, Electron Microscopy) PMID 16082681
- KCNB1 (potassium voltage-gated channel subfamily B member 1): (Intact tissue, Antibody, Electron Microscopy) PMID 14608003
- KCND2 (potassium voltage-gated channel subfamily D member 2): (Intact tissue, Antibody, Electron Microscopy) PMID 17122053
- KCND3 (potassium voltage-gated channel subfamily D member 3): (Intact tissue, Antibody, Electron Microscopy) PMID 17122053
- LRFN3 (leucine rich repeat and fibronectin type III domain containing 3): (Intact tissue, Antibody, Electron Microscopy) PMID 18227064
- LRRTM1 (leucine rich repeat transmembrane neuronal 1): (Cultured neurons, Over-expression, Electron Microscopy) PMID 27565350
- LRRTM2 (leucine rich repeat transmembrane neuronal 2): (Cultured neurons, Over-expression, Electron Microscopy) PMID 27565350
- NLGN1 (neuroligin 1): (Intact tissue, Antibody, Electron Microscopy) PMID 9927700
- NLGN2 (neuroligin 2): (Intact tissue, Cultured neurons, Antibody, Electron Microscopy, Confocal) PMID 15540461; (Intact tissue, Antibody, Electron Microscopy) PMID 27035941; (Cultured neurons, Over-expression, Electron Microscopy) PMID 27565350
- NLGN3 (neuroligin 3): (Intact tissue, Cultured neurons, Antibody, Confocal, Western blot, Biochemical fractionation) PMID 17897391
- NLGN4X (neuroligin 4 X-linked): (Cultured neurons, Genetic transformation, Super resolution, Confocal) PMID 31257103; (Intact tissue, Cell-free system, Over-expression, Antibody, Confocal, IP + WB/MSMS, Y2H) PMID 21282647
- NLGN4Y (neuroligin 4 Y-linked): (Intact tissue, Cell-free system, Over-expression, Antibody, Confocal, IP + WB/MSMS, Y2H) PMID 21282647
- P2RX6 (purinergic receptor P2X 6): (Intact tissue, Antibody, Electron Microscopy) PMID 11160443
- SHISA7 (shisa family member 7): (Intact tissue, Cultured neurons, Non-neuronal tissue, Over-expression, Antibody, Confocal, Western blot, Biochemical fractionation, IP + WB/MSMS) PMID 29199957
- SLC12A5 (solute carrier family 12 member 5): (Intact tissue, Antibody, Electron Microscopy, Confocal) PMID 11395011
- SLITRK3 (SLIT and NTRK like family member 3): (Cultured neurons, Over-expression, Electron Microscopy) PMID 27565350
